Set: determination of dorsal/ventral asymmetry (GO:0048262)
Species: Danio rerio
Database: FishEnrichr library GO Biological Process 2018
Set type: genes annotated to a Gene Ontology biological process

Genes (34):
- acvr1l (activin A receptor, type 1 like)
- acvrl1 (activin A receptor like type 1)
- admp (anti-dorsalizing morphogenic protein)
- aida (axin interactor, dorsalization associated)
- ankrd6b (ankyrin repeat domain 6b)
- atl1 (atlastin GTPase 1)
- bmp1a (bone morphogenetic protein 1a)
- bmp2b (bone morphogenetic protein 2b)
- bmp4 (bone morphogenetic protein 4)
- bmp7a (bone morphogenetic protein 7a)
- bmpr1ba (bone morphogenetic protein receptor type 1Ba)
- chrd (chordin)
- ctnnb1 (catenin beta 1)
- eomesa (eomesodermin homolog a)
- fgf8a (fibroblast growth factor 8a)
- fsta (follistatin a)
- gdf6a (growth differentiation factor 6a)
- hdac1 (histone deacetylase 1)
- ift46 (intraflagellar transport 46 homolog (Chlamydomonas))
- map2k4a (mitogen-activated protein kinase kinase 4a)
- mapk8b (mitogen-activated protein kinase 8b)
- max (myc associated factor X)
- mgaa (MAX dimerization protein MGA a)
- ndr1 (nodal-related 1)
- ppp4ca (protein phosphatase 4, catalytic subunit a)
- ppp4cb (protein phosphatase 4, catalytic subunit b)
- robo3 (roundabout, axon guidance receptor, homolog 3 (Drosophila))
- smad4a (SMAD family member 4a)
- smad5 (SMAD family member 5)
- sybu (syntabulin (syntaxin-interacting))
- szl (sizzled)
- tll1 (tolloid-like 1)
- twsg1b (twisted gastrulation BMP signaling modulator 1b)
- wnt8a (wingless-type MMTV integration site family, member 8a)
